Organism: Homo sapiens
Source: Alliance of Genome Resources disease annotations
Evidence codes: IAGP association of genotype and phenotype; IEA electronic annotation

Associated genes (4):
- DBH: implicated via orthology, IEA based on Dbh (Mmu) | implicated, IAGP
- HSPA5 (heat shock protein family A (Hsp70) member 5): implicated, IAGP PMID:21209083
- SLC6A2 (solute carrier family 6 member 2): implicated via orthology, IEA based on dat-1 (Cel)
- SLC6A3 (solute carrier family 6 member 3): implicated via orthology, IEA based on dat-1 (Cel)

Disease: dopamine beta-hydroxylase deficiency
An inherited metabolic disorder characterized by decreased beta-hydroxylation of dopamine in nerves resulting in impaired autonomic noradrenergic neurotransmission and clinical features including severely decreased norepinephrine levels, orthostatic hypotension, ptosis, nasal stuffiness, and delayed eye opening that has material basis in autosomal recessive inheritance of homozygous or compound heterozygous mutation in the dopamine beta-hydroxylase gene (DBH) on chromosome 9q34.
Identifier: DOID:0090145
Synonyms: congenital dopamine beta hydroxylase deficiency; dopamine b-hydroxylase; noradrenaline deficiency; norepinephrine deficiency; orthostatic hypotension 1; ORTHYP1
Parent terms: is a inherited metabolic disorder; is a Orthostatic Hypotension
